# TIR domain binding

Organism: Rattus norvegicus
Source: Gene Ontology annotations
Aspect: molecular function
Evidence codes: IEA electronic annotation; IPI physical interaction; ISO sequence orthology

Binding to a Toll-Interleukin receptor (TIR) domain of a protein. The TIR domain is an intracellular 200 residue domain that is found in the Toll protein, the interleukin-1 receptor (IL-1R), and MyD88; it contains three highly-conserved regions, and mediates protein-protein interactions between the Toll-like receptors (TLRs) and signal-transduction components.

Genes annotated directly (2):
- Myd88 (MYD88, innate immune signal transduction adaptor): enables, IEA; ISO
- Prkcd (protein kinase C, delta): enables, IPI with UniProtKB:P58753 PMID:17161867

Identifier: GO:0070976
Synonyms: Toll-Interleukin receptor domain binding
Parent terms: is a protein domain specific binding
